Organism: Homo sapiens
Source: miEAA, GO Annotations indirect mature

microRNAs (169):
hsa-let-7b-5p hsa-let-7e-5p hsa-miR-1-3p hsa-miR-10a-5p hsa-miR-10b-5p hsa-miR-1233-5p hsa-miR-1238-3p hsa-miR-124-3p hsa-miR-124-5p hsa-miR-1250-3p hsa-miR-126-5p hsa-miR-1268a hsa-miR-1268b hsa-miR-1277-5p hsa-miR-128-3p hsa-miR-1299 hsa-miR-1306-5p hsa-miR-130a-5p hsa-miR-134-3p hsa-miR-141-3p hsa-miR-153-5p hsa-miR-1537-5p hsa-miR-15a-5p hsa-miR-15b-5p hsa-miR-16-5p
hsa-miR-1825 hsa-miR-186-5p hsa-miR-190a-3p hsa-miR-191-5p hsa-miR-193b-3p hsa-miR-195-5p hsa-miR-1972 hsa-miR-199a-5p hsa-miR-199b-5p hsa-miR-200a-3p hsa-miR-203a-3p hsa-miR-204-3p hsa-miR-205-3p hsa-miR-216a-3p hsa-miR-218-5p hsa-miR-2278 hsa-miR-23a-3p hsa-miR-23b-3p hsa-miR-23c hsa-miR-24-3p hsa-miR-26b-5p hsa-miR-296-3p hsa-miR-302c-5p hsa-miR-3127-3p hsa-miR-3133
hsa-miR-3153 hsa-miR-3185 hsa-miR-320a-3p hsa-miR-323a-5p hsa-miR-331-3p hsa-miR-335-5p hsa-miR-34a-5p hsa-miR-3620-3p hsa-miR-3663-3p hsa-miR-3664-3p hsa-miR-3681-3p hsa-miR-375-3p hsa-miR-378a-3p hsa-miR-378b hsa-miR-378c hsa-miR-378d hsa-miR-378e hsa-miR-378f hsa-miR-378h hsa-miR-378i hsa-miR-3924 hsa-miR-3925-3p hsa-miR-410-3p hsa-miR-422a hsa-miR-424-5p
hsa-miR-4255 hsa-miR-4267 hsa-miR-4268 hsa-miR-4328 hsa-miR-4433a-3p hsa-miR-4434 hsa-miR-4436b-3p hsa-miR-4516 hsa-miR-4524a-5p hsa-miR-4524b-5p hsa-miR-4528 hsa-miR-4531 hsa-miR-4632-5p hsa-miR-4638-3p hsa-miR-4643 hsa-miR-4646-5p hsa-miR-4648 hsa-miR-4654 hsa-miR-466 hsa-miR-4668-5p hsa-miR-4685-5p hsa-miR-4687-3p hsa-miR-4690-5p hsa-miR-4691-5p hsa-miR-4695-5p
hsa-miR-4709-3p hsa-miR-4747-5p hsa-miR-4768-3p hsa-miR-4769-5p hsa-miR-4782-5p hsa-miR-4786-3p hsa-miR-4789-3p hsa-miR-4789-5p hsa-miR-484 hsa-miR-497-5p hsa-miR-5003-5p hsa-miR-5011-5p hsa-miR-503-5p hsa-miR-510-3p hsa-miR-513b-5p hsa-miR-516b-5p hsa-miR-5196-5p hsa-miR-520d-5p hsa-miR-524-5p hsa-miR-526b-5p hsa-miR-548aj-5p hsa-miR-548az-5p hsa-miR-548c-3p hsa-miR-548f-5p hsa-miR-548g-5p
hsa-miR-548l hsa-miR-548n hsa-miR-548p hsa-miR-548t-5p hsa-miR-548x-5p hsa-miR-5703 hsa-miR-5706 hsa-miR-6074 hsa-miR-6077 hsa-miR-6124 hsa-miR-616-3p hsa-miR-627-3p hsa-miR-646 hsa-miR-651-3p hsa-miR-654-3p hsa-miR-665 hsa-miR-670-3p hsa-miR-6733-5p hsa-miR-6735-5p hsa-miR-6736-3p hsa-miR-6739-5p hsa-miR-6749-3p hsa-miR-6753-5p hsa-miR-6756-3p hsa-miR-6778-5p
hsa-miR-6792-3p hsa-miR-6837-5p hsa-miR-6838-5p hsa-miR-6846-3p hsa-miR-6859-3p hsa-miR-6871-3p hsa-miR-6879-5p hsa-miR-7-1-3p hsa-miR-7-2-3p hsa-miR-7114-5p hsa-miR-765 hsa-miR-7843-5p hsa-miR-7974 hsa-miR-7977 hsa-miR-8084 hsa-miR-876-3p hsa-miR-889-5p hsa-miR-92a-3p hsa-miR-941

microRNA set: heparan sulfate proteoglycan biosynthetic process, polysaccharide chain biosynthetic process (GO:0015014)
